leading edge of lamellipodium
Mus musculus, Gene Ontology annotations

That part of the lamellipodium which represents the distal part of the structure.

Identifier: GO:0061851
Parent terms: is a cell leading edge; part of lamellipodium
Aspect: cellular component
Evidence codes: IEA electronic annotation; ISO sequence orthology; ISS sequence or structural similarity

Genes annotated directly (5):
- Actr3 (ARP3 actin-related protein 3): located in, ISO; IEA
- Phpt1 (phosphohistidine phosphatase 1): located in, ISO
- Pdpn (podoplanin): located in, ISS; ISO
- Dnm2 (dynamin 2): located in, ISO
- Dusp22 (dual specificity phosphatase 22): located in, IEA; ISO
